hsa-miR-377
Homo sapiens, Harmonizome dataset TargetScan Predicted Conserved microRNA Targets

microRNA 377. microRNAs (miRNAs) are short (20-24 nt) non-coding RNAs that are involved in post-transcriptional regulation of gene expression in multicellular organisms by affecting both the stability and translation of mRNAs. miRNAs are transcribed by RNA polymerase II as part of capped and polyadenylated primary transcripts (pri-miRNAs) that can be either protein-coding or non-coding. The primary transcript is cleaved by the Drosha ribonuclease III enzyme to produce an approximately 70-nt stem-loop precursor miRNA (pre-miRNA), which is further cleaved by the cytoplasmic Dicer ribonuclease to generate the mature miRNA and antisense miRNA star (miRNA*) products. The mature miRNA is incorporated into a RNA-induced silencing complex (RISC), which recognizes target mRNAs through imperfect base pairing with the miRNA and most commonly results in translational inhibition or destabilization of the target mRNA. The RefSeq represents the predicted microRNA stem-loop. [provided by RefSeq, Sep 2009] (NCBI Entrez Gene Database, 494326)

Link: http://www.targetscan.org/cgi-bin/targetscan/vert_70/targetscan.cgi?mirg=hsa-miR-377
Set type: microRNA
Association: target gene-microRNA associations predicted using conserved miRNA seed sequences
Measurement: association by computational motif search

Genes (569):
ZFP36L1 C8orf44-SGK3 STARD7 OCRL PUM2 GPRASP3 SETBP1 CDKN1B SGK3 NTS PTMA NT5C3B CUL1 PITX2 CFTR IL18R1 DNAH5 TRAPPC2 SYT11 FBXO30 SLC4A10 MADD RSBN1 BBIP1 PCOLCE2
SKAP2 MTHFD2L STK35 BEND3 GAD2 ETS1 PPP1R12A GXYLT2 IRX3 KHDC4 EIF4ENIF1 NR6A1 DIP2A TRIP12 MBD1 ZNF148 ADARB1 TCHH PHF6 TTC17 PCDH11X PCDH11Y GRIA1 MSR1 RASSF8
SLC18B1 XIAP H3-3A DNAJB9 MIP CELF1 PDIA4 ZSWIM5 SH2D4A CD274 CHORDC1 CARTPT SRGAP2 SLC11A2 CEP135 METAP1 ARMC8 PCF11 NPAS3 ILRUN CRELD1 SELE UBP1 PANK2 MRTFA
KCTD12 BAZ2A CAMK2N2 BCL2L1 RDX MINAR1 SLTM ME2 EIF5B SFXN5 FGFR1 TMX1 PRRT1 DUSP19 ACER2 NRP2 C1orf50 PDK4 NELFA OGDHL C21orf91 FBXO40 SMYD3 CCDC117 NCOA6
NEDD4 ARHGEF10L HOXC6 C1R NR2F2 ATL2 SOD1 KCNMA1 ENAH ARID4B RIF1 MAP3K7 PNPLA2 CACNA2D1 EPS15 SLC6A15 BTBD7 PLCB1 ELOVL6 NKRF FAM133B KDM6B EYA4 CPEB1 SOX11
TCF7L2 DLGAP2 TP63 PLPPR5 MTFR1L OPN3 B4GALT6 USP15 LRRC18 PRKCD CDON DRAM1 ACTR1A MED13L ACVR2B NETO1 SRSF1 ULK1 REEP1 GLYR1 NSD2 ZEB2 ANAPC16 PUM1 OCLM
TASOR SUMF1 CENPV PKIG TNRC18 MLLT10 CAMTA1 ADAMTS5 MTMR2 CAPZB GLS DELE1 UBE2H CSRNP3 TEAD1 RALGPS2 ERGIC1 ARMC1 UBE2D2 TMOD2 PEX14 ZNF516 AKAP6 LMX1A TFEB
PTPRB LASP1 RBM18 NEDD8-MDP1 NUP153 MDP1 PRKD1 GOLPH3L AXIN1 ARID1A NFATC2IP AZIN1 SLC30A2 LCORL P2RY6 NAP1L5 TAPT1 KAT6A UBE2O USP13 FBXO32 LEMD3 LHFPL2 PDGFRA LPP
DIS3 LRP12 PCDH10 MPRIP ULK2 CTCF DCAF12 EP300 TMED7 PPM1A LCOR CREBZF GALNT4 RBMS1 FOXJ3 POC1B-GALNT4 CACNA2D2 NBEA ZZZ3 TCOF1 ST6GALNAC5 RNF38 ARNT TMEM87B ATP6V1G1
IQSEC1 KLRG1 RABGAP1 SPRYD3 TMCC3 MVB12B IPO5 CPSF6 ZDHHC9 KPNA4 EPB41 KAZN PFKFB3 ITGA6 TMEM201 ARHGAP29 PPP3R1 FUT8 SLC10A7 PDE10A NRF1 ZRANB1 HP1BP3 ARHGAP26 MACF1
DCP1A HK1 GLTPD2 OTX2 ZNF428 SGO1 IKZF2 OSER1 ZNF875 RBM47 DUSP7 DNAJC6 ARID1B DHCR24 NABP2 NCOA1 SNX9 RNF145 NR3C1 STAT6 CYRIA RASA1 ANKRD49 EIF4E SLC24A2
ORAI1 C2CD2L ESRRG EGR2 RANBP2 DPY19L1 GRSF1 PDZD7 DOK6 MCTS1 COQ10A NFE2L1 PPARGC1B SYT13 THBS1 LHX1 HAPSTR1 DNAJB1 NPTXR USF3 SLC39A10 PSME3IP1 UBE2B YPEL1 ADRB1
TANC2 VCPIP1 ZNF24 ADPRHL1 SLC6A1 ORMDL3 NRXN1 KLHL24 PRR7 NRIP1 ZNF654 CDYL2 RUNX1 RAB39B ZNF462 ELAVL1 SUSD6 UQCC1 CERT1 LRRC57 HS3ST5 CHUK ZER1 MARCHF3 CACNA1I
MTF2 CACNA1C SV2A NOVA2 TMEM237 SENP5 PAIP2 ATP8A2 AMER1 TENM3 LAMC1 SPSB4 ST8SIA3 TRMT10A POLR3G SCAI LRRTM4 EIF4G2 FHDC1 FHOD1 RETREG2 GLG1 RAB6A ASH1L NOX1
AK2 TMEM33 CWC27 GABRE AGAP2 CUL4A GFI1B SULF1 MRFAP1 DTX3L SERBP1 DLGAP4 CFAP418 RREB1 RPGRIP1L YAF2 GGA3 TSC1 IREB2 EIF4EBP2 VANGL2 PRTG SETD5 ST8SIA4 STX16
MYBL1 RIMKLA FAXC GSPT1 CRB3 ENC1 ZNF580 GDAP1L1 JAK3 OAZ2 ANKRD52 MSI1 LRP8 FZD4 GNG12 SPNS2 SHISAL1 SSTR3 PARP8 L3MBTL4 ZNF341 STRN4 POLQ NAA15 ARK2C
SLC35H1 HOXB8 TM9SF3 SPPL3 CBL FRYL CCDC32 SYT2 OSGIN2 DCLK1 PITPNM2 UPF1 RBPMS ITCH UBN2 NEURL1B CRK CBLN1 POU2F3 DMTN ADGRG3 ZNF783 NSD1 NEGR1 PKD2
UBASH3B WBP1L TRIOBP RASL10B MYCBP PLAUR MTDH GRID1 KLHL29 MBD2 TBL1X MAP1A PRICKLE2 MSRB3 FAM53C CPEB4 AHCTF1 CD83 MMP16 JCAD TMEM132E-DT RRM2B KPNB1 CCDC184 RAP1GAP2
SEC23IP NRK CCNG2 SMLR1 ISX PDE4D TBX6 GPR85 PPP1R9A CNPPD1 GOSR1 HSDL1 KLK10 XPO4 RGMA CLLU1 CELF2 OSBPL5 SLC35F1 PTCH1 NECTIN4 PKIA CALN1 CAMSAP1 FLNC
MAST3 PHF21A EML4 RTL10 APBA1 CNR1 MIER1 MYOCD NPEPPS IDE TRAPPC10 ANTXR1 SLC41A2 VEGFA AGPAT5 ERC1 SEPTIN3 KCNA6 GPCPD1 STIM1 BNC2 CCNT2 GPR173 ANKH JRK
MTF1 RET SP1 SEMA6A PSAP SHE PPARGC1A ZFX KCMF1 SERPINE1 KCTD10 ADRA2B PURB ANKRD28 NOL4L ETNK1 SPRED1 RPS6KA3 UBE2K PTGR3 LSAMP KCNK3 SEMA3D SPIN1 PRKAA2
FAM222B GNL3L EDNRB KMT2A MED29 FMN1 AKAP5 PSKH1 ZC3H12C ALDH1L2 FGF9 ZXDC TREML2 NFIB MTMR3 SLC6A19 BCAT1 SH3TC2 AKT2 ARRB1 CNOT6L HS2ST1 SMC1A OTULIN PPP1R16B
PLEKHM3 MBNL3 AGPS ZMAT3 KCNN3 PAIP2B BSN WDR82 TMEM132B SEPTIN11 S1PR3 INO80D RUNX1T1 LIFR H6PD IGF1 DPYSL5 ZNF704 ERBB4
